Lysophosphatidic Acid LPA2 Signalling
Mus musculus, SMPDB, Enrichment Map gene sets

Identifier: SMP0063753
Note: members projected from human orthologs

Genes (9):
- Adcy1 (adenylate cyclase 1)
- Akt1 (Akt serine/threonine kinase 1)
- Gnb1 (guanine nucleotide binding protein (G protein), beta 1)
- Gng2 (guanine nucleotide binding protein (G protein), gamma 2)
- Itpr1 (inositol 1,4,5-trisphosphate receptor 1)
- Lpar2 (lysophosphatidic acid receptor 2)
- Plcb1 (phospholipase C, beta 1)
- Rock1 (Rho-associated coiled-coil containing protein kinase 1)
- Srf (serum response factor)
